muscle thin filament tropomyosin
Mus musculus, Gene Ontology annotations

A form of the tropomyosin dimer found associated with actin and the troponin complex in muscle thin filaments.

Identifier: GO:0005862
Parent terms: is a protein-containing complex; part of striated muscle thin filament
Aspect: cellular component
Evidence codes: TAS traceable author statement

Genes annotated directly (2):
- Tpm1 (tropomyosin 1, alpha): part of, TAS PMID:8618961
- Tpm2 (tropomyosin 2, beta): part of, TAS PMID:8618961
